GO term: thymidine kinase activity
Species: Caenorhabditis elegans
Database: Gene Ontology annotations
Description: Catalysis of the reaction: ATP + thymidine = ADP + thymidine 5'-phosphate.
Identifier: GO:0004797
Parent terms: is a deoxynucleoside kinase activity
Aspect: molecular function
Evidence codes: IBA biological aspect of ancestor; IDA direct assay; IEA electronic annotation

Genes annotated directly (1):
- thk-1 (Thymidine kinase): enables, IDA PMID:23351158; IEA; IBA
